GO term: phosphoanandamide dephosphorylation
Species: Canis lupus familiaris
Database: Gene Ontology annotations
Description: The process of removing one or more phosphate groups from a phosphorylated anandamide.
Identifier: GO:0035644
Parent terms: is a dephosphorylation
Aspect: biological process
Evidence codes: IEA electronic annotation

Genes annotated directly (1):
- PTPN22 (protein tyrosine phosphatase non-receptor type 22): involved in, IEA
